Organism: Homo sapiens
Source: GenCC gene-disease validity submissions

Genes (1):
- MAN2B1 (mannosidase alpha class 2B member 1): supportive (autosomal recessive, Orphanet) PMID:19958498

Disease: alpha-mannosidosis, infantile form
Identifier: MONDO:0017732
